Organism: Canis lupus familiaris
Source: Gene Ontology annotations
Aspect: cellular component
Evidence codes: IEA electronic annotation

Genes annotated directly (2):
- PENK (proenkephalin): located in, IEA
- DBH (dopamine beta-hydroxylase): located in, IEA

GO term: chromaffin granule lumen
The volume enclosed by the membrane of a chromaffin granule.
Identifier: GO:0034466
Parent terms: is a secretory granule lumen; part of chromaffin granule
